Organism: Homo sapiens
Source: DisGeNET, all sources
Class: Neoplastic Process

Score 0.1 to 0.3 (24):
- ATM (ATM serine/threonine kinase)
- CCND1 (cyclin D1)
- BCL2 (BCL2 apoptosis regulator)
- BTK (Bruton tyrosine kinase)
- CCND2 (cyclin D2)
- CD19 (CD19 molecule)
- MS4A1 (membrane spanning 4-domains A1)
- CDKN2A (cyclin dependent kinase inhibitor 2A)
- FCER2 (Fc epsilon receptor II)
- IGH (immunoglobulin heavy locus)
- MME (membrane metalloendopeptidase)
- CD200 (CD200 molecule)
- MYC (MYC proto-oncogene, bHLH transcription factor)
- PIK3CA (phosphatidylinositol-4,5-bisphosphate 3-kinase catalytic subunit alpha)
- PIK3CB (phosphatidylinositol-4,5-bisphosphate 3-kinase catalytic subunit beta)
- PIK3CD (phosphatidylinositol-4,5-bisphosphate 3-kinase catalytic subunit delta)
- PIK3CG (phosphatidylinositol-4,5-bisphosphate 3-kinase catalytic subunit gamma)
- SOX11 (SRY-box transcription factor 11)
- TP53 (tumor protein p53)
- IGHV3OR16-7 (immunoglobulin heavy variable 3/OR16-7 (pseudogene))
- IGHV3-69-1 (immunoglobulin heavy variable 3-69-1 (pseudogene))
- KRT20 (keratin 20)
- LOC102723407 (immunoglobulin heavy variable 4-38-2-like)
- LOC102724971 (putative V-set and immunoglobulin domain-containing-like protein IGHV4OR15-8)

Score below 0.1, mostly text-mined (442):
MCL1, AKT1, BCL6, CDK4, CDKN1B, MTOR, MDM2, STAT3, BMI1, EZH2, FH, PMAIP1, BCL2L11, SMUG1, RTEL1, CLEC4D, SLC35B2, CD38, CTNNB1, HSP90AA1, IFI27, IL10, IRF4, NOTCH1, ROR1,
PSMD9, TNF, CDR3, ZNRD2, DCTN6, TNFSF13B, TMED7, TICAM2, TMED7-TICAM2, H3P23, PARP1, CCND3, CHEK1, IL6, PAX5, RAD1, SRY, XPO1, PRMT5, CIB1, AICDA, MIR17HG, COMMD3-BMI1, ACTB, ATR,
BCR, CASP3, CD40LG, CDKN2B, EIF4EBP1, HSPA4, LAIR1, MT1A, NOTCH2, NTRK1, ZAP70, HDAC6, IBTK, IGK, LEF1, LOC390714, MIR17, LOC105379528, XIAP, B2M, BIK, BRAF, CD22, CD40, CD74,
CD79B, CDK2, CDKN1A, CCR7, CNR1, DNMT1, ATN1, EIF4E, ESR2, FASN, FOXO3, CXCR3, HLA-A, HTC2, IGF1, IL4, MYCN, NUCLEOLIN, PCNA, PECAM1, CXCL12, SKP2, SOX4, SOX12, STAT5B,
SYK, ZEB1, TERT, TGM2, VEGFA, WEE1, WNT3, CXCR4, TCL1A, TNFSF10, TNFRSF10A, BCL10, MALT1, PIM2, IGHV3-21, CD274, HILPDA, BACH2, CD276, CARD11, PWWP3A, MIR155, MIR15A, MIR16-1, H3P10,
ABL1, ACLY, ADAM10, ADCYAP1R1, ALOX5, ANXA1, APC, APRT, KLK3, FAS, AR, ARR3, BAX, OPN1SW, PRDM1, CXCR5, BMP7, BNIP3L, CALM1, CALM2, CALM3, CALR, CASP2, CASP8, CASR,
RUNX2, KRIT1, CCNB1, CCNG1, CD1D, CD5, CD6, CD28, CD36, CD37, CD44, CD47, CD70, CD79A, CDC6, CDC20, CDK6, CDK7, CDK9, CTSC, CCR5, COL11A2, KLF6, CREBBP, CRP,
CSF1, CSF1R, CTAA1, CTNNA2, CXADR, DAXX, DCK, ACE, DDIT3, DPP4, DUSP2, DVL2, E2F1, EGFR, EIF4G2, CTTN, EZH1, FCGR3A, FOXO1, FUS, FUT1, G6PD, GATA6, GLI1, GLI2,
GNAZ, GPT, HDAC1, MNX1, HMGB1, HNF4A, HOXA13, HSPA5, IFNA1, IFNA13, IGF2, CCN1, IGHD, IGLV@, IL2, IL4R, IL6ST, TNFRSF9, JAK3, LBR, LCK, LNPEP, LPL, LTA, LTB,
SMAD3, MAP2, MCM6, MDM4, MFAP1, MGST1, MIP, MLH1, KMT2A, MMP7, MMP9, MRC1, MSH2, MSX1, MTAP, MYD88, NEDD8, NFKB1, GNE, NME1, NPM1, OMP, PRDX1, PRKN, SERPINA5,
PCNT, PDE3B, PDPK1, ABCB1, SERPINB6, PIM1, PLAG1, PLK1, PLSCR1, PMCH, PMS1, PPP2R1B, PRELP, PRKAR1A, PRKCD, MAPK3, MAPK8, PROS1, PSMB9, PSMD2, PTEN, PTGS2, PTK2, PTPRC, PTPRJ,
NECTIN2, RAC1, RAD51, RANGAP1, RB1, RGS13, RING1, RPS6, SCN10A, CCL3, SDC1, SETMAR, SLC7A4, SMARCA1, SOX9, SPG7, SPIB, ST14, STAT1, STAT5A, AURKA, MAP3K7, TAL1, TRBV20OR9-2, PRDX2,
TGFB2, TLR4, TP73, NR2C2, VCP, VEGFC, LAT2, NSD2, WNT5A, NUP214, KMT2D, ARID1A, CDC42BPA, CNTNAP1, PSMG1, RIPK1, CRADD, FADD, TNFRSF10B, DLEU2, FUBP1, SOCS3, USP2, HACD1, AURKB,
KLF4, ARHGAP29, ABCG2, NPEPPS, APOBEC3B, TCL1B, MELK, NR1I3, LRPPRC, PDZK1IP1, TRIM13, KLF2, TUBB3, TUBGCP3, CFDP1, HAX1, CAP1, MRPL28, SORBS1, RAD51AP1, IGF2BP3, CAMKK2, CTCF, KDM5B, SUB1,
RAB35, CD160, CHEK2, TPX2, ACSBG1, MLC1, SF3B1, ABCA6, BRD4, SUZ12, PRAME, FBXO25, FBXO10, LATS2, GREM1, SH3YL1, PDE7B, TUBGCP4, HPGDS, IGHV4-34, IGHV1-8, NXT1, PSAT1, GEMIN4, GMNN,
CRBN, MS4A4A, UBR5, GDE1, DLL4, FBLIM1, PAG1, PBK, SLC12A9, GOPC, MIB1, IL21, GAS5, RGS18, RAPH1, DLEU2L, MUL1, MCPH1, E2F8, CAMKMT, CDT1, DOHH, ARHGAP24, HDAC10, ATRIP,
GLIS2, DNER, TP53INP1, BMS1P20, EGLN2, PIK3IP1, FCRL1, MOB3A, SLCO6A1, PDIK1L, BTLA, CCDC50, CBLL2, LINC01139, GSTK1, MALAT1, LINC01194, MIR127, MIR15B, MIR18A, MIR19A, MIR19B1, MIR20A, MIR223, MIR26A1,
MIR34A, MIR92A1, MIR18B, MIR506, CXADRP1, MIR615, MIR92B, POTEF, MEF2B, IGLL5, RAB4B-EGLN2, SAMD9L, LINC-ROR, ROR1-AS1, HAGLROS, LOC110806263, H3P9

Disease: Mantle cell lymphoma
UMLS: C4721414
